Compound: ZD8321
Species: Homo sapiens
Database: Probes & Drugs

Targets (4):
- CELA2A (chymotrypsin like elastase 2A): biochemical pActivity 7.89
- PRSS1 (serine protease 1): biochemical pActivity 4.18
- CTRC (chymotrypsin C): biochemical pActivity 6.83
- ELANE (elastase, neutrophil expressed): biochemical pActivity 7.89
